Gene set: PMC2603427__F5
Species: Homo sapiens
Database: Harmonizome dataset PFOCR Pathway Figure Associations 2024
Description: Hierarchical layout of the EGFR1 pathway downloaded from the HPRD pathway database [] (Pathway Figure Optical Character Recognition, )
Study: PMC2603427
Link: https://pfocr.wikipathways.org/figures/PMC2603427__F5.html
Set type: pathway
Association: protein-pathway associations extracted from figures in published literature
Measurement: association by literature curation

Genes (32):
TNK2 PRKCA CASP9 SMAD2 JUN JAK2 STAT3 AKT1 RAF1 CBLB STAT5B CTNND1 CRK PTPN12 CAV2 SH2D3C SH3GL2 PLSCR1 RGS16 SRC MYC PLD1 PLD2 PLCG1 GIT1
PRKCZ EPS15 GRB2 CEACAM1 PRKCG ELK4 PRKCB
